Relations of Homo sapiens SEPTIN6 in curated interaction databases, through Pathway Commons

SEPTIN6 interacts with ACAP3 (BioGRID) [PMID 33961781]; ACTG1 (IntAct) [PMID 19562802]; AGR2 (BioGRID) [PMID 30575818]; ANLN (IntAct/BioGRID) [PMID 26496610, 31586073]; APBB1 (IntAct) [PMID 32814053]; ARHGEF1 (IntAct) [PMID 19562802]; AXL (IntAct/BioGRID) [PMID 35384245]; BICD2 (BioGRID) [PMID 28718761]; CACNA1C (IntAct) [PMID 19562802]; CDC42 (BioGRID) [PMID 31871319]; CDC42EP2 (BioGRID) [PMID 11584266]; CDC42EP3 (BioGRID) [PMID 11584266]; CDC42EP4 (IntAct/BioGRID) [PMID 26186194, 28514442, 33961781]; CEP72 (BioGRID) [PMID 26186194]; CFTR (BioGRID) [PMID 17110338]; COMT (IntAct) [PMID 32814053]; COPB2 (BioGRID) [PMID 35271311]; CRK (IntAct/BioGRID) [PMID 25814554]; CUL7 (BioGRID) [PMID 31343991]; DYNC1LI2 (BioGRID) [PMID 28718761]; EGFR (IntAct/BioGRID) [PMID 35384245]; EIF5A (IntAct) [PMID 19562802]; EP300 (BioGRID) [PMID 30110629]; EPHA5 (IntAct/BioGRID) [PMID 35384245]; EPHA7 (IntAct/BioGRID) [PMID 35384245].
SEPTIN6 interacts with EPHB2 (IntAct/BioGRID) [PMID 35384245]; ERBB2 (IntAct/BioGRID) [PMID 35384245]; EXOC4 (HPRD) [PMID 12544826]; EXOC7 (HPRD) [PMID 12544826]; EZH2 (BioGRID) [PMID 36517590]; EZR (IntAct/BioGRID) [PMID 29568061]; FGFR1 (IntAct/BioGRID) [PMID 35384245]; FGFR4 (IntAct/BioGRID) [PMID 35384245]; FLNB (BioGRID) [PMID 26344197]; GRN (IntAct) [PMID 32814053]; HDAC6 (IntAct) [PMID 24113571]; HDLBP (BioGRID) [PMID 36244648]; HK2 (BioGRID) [PMID 26344197]; HNRNPA1 (IntAct) [PMID 17229681]; HNRNPL (BioGRID) [PMID 28611215]; HRAS (BioGRID) [PMID 30442766]; HSPA5 (IntAct/BioGRID) [PMID 26496610]; HTRA1 (IntAct) [PMID 19562802]; HTRA4 (IntAct/BioGRID) [PMID 31470122]; HTT (IntAct) [PMID 32814053]; IGF1R (IntAct/BioGRID) [PMID 35384245]; ITGB1 (IntAct) [PMID 19562802]; KAT5 (IntAct) [PMID 32814053]; KDM1A (IntAct/BioGRID) [PMID 23455924]; KRAS (BioGRID) [PMID 30442766, 34079125].
SEPTIN6 interacts with LAMP1 (BioGRID) [PMID 34079125]; LMO3 (IntAct) [PMID 32814053]; MAPT (IntAct) [PMID 32812023, 35063084]; MORN4 (IntAct/BioGRID) [PMID 25416956, 32296183]; MRPL12 (IntAct/BioGRID) [PMID 28514442, 33961781]; NPM3 (HPRD) [PMID 12388755]; NR3C1 (IntAct) [PMID 32814053]; NRAS (BioGRID) [PMID 30442766]; NSD3 (IntAct/BioGRID) [PMID 23455924]; PDGFRB (IntAct/BioGRID) [PMID 35384245]; PIK3CA (IntAct) [PMID 34591642]; PLEKHF2 (IntAct/BioGRID) [PMID 25416956]; PPT1 (BioGRID) [PMID 26217791]; PRKCA (IntAct) [PMID 32814053]; PRKN (BioGRID) [PMID 35256949]; RAP1GDS1 (IntAct/BioGRID) [PMID 26186194, 28514442, 33961781]; RHOU (BioGRID) [PMID 26598620]; S100A4 (HPRD) [PMID 14531065]; SAP18 (IntAct) [PMID 17353931]; SEPTIN1 (IntAct/BioGRID/HPRD) [PMID 16189514, 25416956, 26186194, 28514442, 32296183, 33961781]; SEPTIN10 (IntAct/BioGRID) [PMID 26186194, 28514442, 33961781, 34079125]; SEPTIN11 (IntAct/BioGRID) [PMID 26186194, 28514442, 33961781, 35271311]; SEPTIN12 (IntAct/BioGRID) [PMID 18047794, 25588830, 25775403, 26186194, 28514442, 33961781]; SEPTIN14 (IntAct/BioGRID) [PMID 26186194, 28514442, 33961781]; SEPTIN2 (IntAct/DIP/BioGRID/HPRD) [PMID 12388755, 12544826, 16189514, 17229681, 17637674, 17803907 and 9 more].
SEPTIN6 interacts with SEPTIN3 (IntAct/BioGRID) [PMID 25416956, 26186194, 28514442, 33961781]; SEPTIN4 (IntAct/BioGRID/HPRD) [PMID 12544826, 26186194, 28514442, 33961781]; SEPTIN5 (IntAct/DIP/BioGRID) [PMID 18330356, 24722188, 25416956, 26186194, 26344197, 28514442 and 2 more]; SEPTIN7 (IntAct/DIP/BioGRID/HPRD) [PMID 12388755, 17637674, 24113571, 24633326, 25588830, 26186194 and 5 more]; SEPTIN8 (IntAct/BioGRID) [PMID 26186194, 28514442, 33961781, 35271311]; SEPTIN9 (IntAct/BioGRID) [PMID 12388755, 19145258, 21516116, 25416956, 26186194, 26871637 and 4 more]; SETDB1 (IntAct) [PMID 32814053]; SH3KBP1 (BioGRID) [PMID 19531213, 25472714]; SNAP25 (IntAct) [PMID 19562802]; SOCS7 (IntAct/BioGRID) [PMID 17803907]; STAT1 (IntAct/BioGRID) [PMID 35140242]; SVBP (IntAct) [PMID 19562802]; TACC3 (IntAct) [PMID 19562802]; TGM2 (IntAct) [PMID 32814053]; TK1 (IntAct/BioGRID) [PMID 21900206]; TRIM14 (BioGRID) [PMID 29053956]; TRIM32 (IntAct/BioGRID) [PMID 26186194, 28514442, 33961781]; TRIM67 (BioGRID) [PMID 36215168]; TUBG1 (HPRD) [PMID 12544826]; UBA1 (BioGRID) [PMID 26344197]; VIRMA (BioGRID) [PMID 29507755]; WFS1 (IntAct) [PMID 32814053]; XPO1 (BioGRID) [PMID 26673895]; YWHAG (IntAct) [PMID 32814053].